Disease: Foveal hypoplasia-presenile cataract syndrome
Species: Homo sapiens
Database: Orphanet rare diseases and associated genes
Description: A rare genetic ocular disease characterized by congenital nystagmus (horizontal, vertical and/or torsional), foveal hypoplasia, presenile cataracts (with typical onset in the second to third decade of life), and normal irides. Corneal pannus and/or optic nerve hypoplasia may also be present.
Identifier: ORPHA:2253
Parent terms: is a Syndromic genetic cataract; is a Syndromic cataract

Associated genes (1):
- PAX6 (paired box 6): disease-causing germline mutation(s), PMID:9931324
